PAK6 (p21 (RAC1) activated kinase 6)
Homo sapiens, KEA3, NetworKIN library

Content: substrates predicted by NetworKIN

Predicted substrates (25):
ABCC5 AKT1 AR ARHGEF6 ARHGEF7 CD226 CTBP1 CTTN ESR1 GNG12 LIMK1 MAP2K1 MAP2K4 MAP2K7 MTAP MYLK MYLK2 NCK1 PAK6 RAD50 RAD51AP1 RAF1 SFN TJP2 TPCN1
